Organism: Homo sapiens
Source: Enrichr library GO Biological Process 2026
Set type: genes annotated to a Gene Ontology biological process
Resource: http://www.geneontology.org/

Genes (101):
- SNRNP48 (small nuclear ribonucleoprotein U11/U12 subunit 48)
- ARVCF (ARVCF delta catenin family member)
- RTCB (RNA 2',3'-cyclic phosphate and 5'-OH ligase)
- PPIG (peptidylprolyl isomerase G)
- USB1 (U6 snRNA biogenesis phosphodiesterase 1)
- SNRNP40 (small nuclear ribonucleoprotein U5 subunit 40)
- RP9 (RP9 pre-mRNA splicing factor)
- SCNM1 (sodium channel modifier 1)
- TXNL4A (thioredoxin like 4A)
- SRRM3 (serine/arginine repetitive matrix 3)
- SNRPN (small nuclear ribonucleoprotein polypeptide N)
- DDX23 (DEAD-box helicase 23)
- GEMIN2 (gem nuclear organelle associated protein 2)
- SMNDC1 (survival motor neuron domain containing 1)
- U2AF1 (U2 small nuclear RNA auxiliary factor 1)
- LSM4 (LSM4 homolog, U6 small nuclear RNA and mRNA degradation associated)
- SYNCRIP (synaptotagmin binding cytoplasmic RNA interacting protein)
- USP39 (ubiquitin specific peptidase 39)
- ZCRB1 (zinc finger CCHC-type and RNA binding motif containing 1)
- ZRSR2 (zinc finger CCCH-type, RNA binding motif and serine/arginine rich 2)
- NCBP2 (nuclear cap binding protein subunit 2)
- WBP4 (WW domain binding protein 4)
- SRSF2 (serine and arginine rich splicing factor 2)
- DHX15 (DEAH-box helicase 15)
- DDX47 (DEAD-box helicase 47)
- ZNF638 (zinc finger protein 638)
- PDCD7 (programmed cell death 7)
- SLU7 (spliceosome associated SLU7)
- SMU1 (SMU1 DNA replication regulator and spliceosomal factor)
- SNRPD2 (small nuclear ribonucleoprotein D2 polypeptide)
- LSM6 (LSM6 homolog, U6 small nuclear RNA and mRNA degradation associated)
- PRPF6 (pre-mRNA processing factor 6)
- SF3B2 (splicing factor 3b subunit 2)
- SNRPF (small nuclear ribonucleoprotein polypeptide F)
- MBNL1 (muscleblind like splicing regulator 1)
- PRMT1 (protein arginine methyltransferase 1)
- NRDE2 (NRDE-2, necessary for RNA interference, domain containing)
- SF3B3 (splicing factor 3b subunit 3)
- TARDBP (TAR DNA binding protein)
- LSM1 (LSM1 homolog, mRNA degradation associated)
- RSRC1 (arginine and serine rich coiled-coil 1)
- PRPF3 (pre-mRNA processing factor 3)
- DHX16 (DEAH-box helicase 16)
- SFPQ (splicing factor proline and glutamine rich)
- DDX39B (DExD-box helicase 39B)
- TCERG1 (transcription elongation regulator 1)
- SF3B4 (splicing factor 3b subunit 4)
- PPARGC1A (PPARG coactivator 1 alpha)
- WBP11 (WW domain binding protein 11)
- SRPK2 (SRSF protein kinase 2)
- WDR83 (WD repeat domain 83)
- DHX8 (DEAH-box helicase 8)
- TSLIG1 (tRNA splicing ligase complex subunit 1)
- PTBP1 (polypyrimidine tract binding protein 1)
- SNRPA1 (small nuclear ribonucleoprotein polypeptide A')
- SCAF11 (SR-related CTD associated factor 11)
- SRRM1 (serine and arginine repetitive matrix 1)
- SNRPB (small nuclear ribonucleoprotein polypeptides B and B1)
- WT1 (WT1 transcription factor)
- ACIN1 (apoptotic chromatin condensation inducer 1)
- SNRPD3 (small nuclear ribonucleoprotein D3 polypeptide)
- CCAR2 (cell cycle and apoptosis regulator 2)
- SNRNP25 (small nuclear ribonucleoprotein U11/U12 subunit 25)
- NOL3 (nucleolar protein 3)
- KHSRP (KH-type splicing regulatory protein)
- MAGOHB (mago homolog B, exon junction complex subunit)
- SRSF7 (serine and arginine rich splicing factor 7)
- SNRNP35 (small nuclear ribonucleoprotein U11/U12 subunit 35)
- NCBP1 (nuclear cap binding protein subunit 1)
- LUC7L3 (LUC7 like 3 pre-mRNA splicing factor)
- MAGOH (mago homolog, exon junction complex subunit)
- PRPF18 (pre-mRNA processing factor 18)
- MPHOSPH10 (M-phase phosphoprotein 10)
- IVNS1ABP (influenza virus NS1A binding protein)
- ZMAT5 (zinc finger matrin-type 5)
- SF3A3 (splicing factor 3a subunit 3)
- NONO (non-POU domain containing octamer binding)
- SRPK1 (SRSF protein kinase 1)
- SNRPD1 (small nuclear ribonucleoprotein D1 polypeptide)
- CELF3 (CUGBP Elav-like family member 3)
- RNPC3 (RNA binding region (RNP1, RRM) containing 3)
- PPP1R9B (protein phosphatase 1 regulatory subunit 9B)
- ARL6IP4 (ARF like GTPase 6 interacting protein 4)
- HNRNPC (heterogeneous nuclear ribonucleoprotein C)
- CDK12 (cyclin dependent kinase 12)
- DBR1 (debranching RNA lariats 1)
- FUS (FUS DNA/RNA binding protein)
- TRA2B (transformer 2 beta homolog)
- SF3B1 (splicing factor 3b subunit 1)
- SRSF4 (serine and arginine rich splicing factor 4)
- PRPF8 (pre-mRNA processing factor 8)
- PRPF4 (pre-mRNA splicing tri-snRNP complex factor PRPF4)
- RRAGC (Ras related GTP binding C)
- RBM8A (RNA binding motif protein 8A)
- SRSF11 (serine and arginine rich splicing factor 11)
- SNRPG (small nuclear ribonucleoprotein polypeptide G)
- NOVA1 (NOVA alternative splicing regulator 1)
- HNRNPH3 (heterogeneous nuclear ribonucleoprotein H3)
- BCAS2 (BCAS2 pre-mRNA processing factor)
- SRSF10 (serine and arginine rich splicing factor 10)
- RNPS1 (RNA binding protein with serine rich domain 1)

Gene set: RNA Splicing (GO:0008380)
